Organism: Homo sapiens
Source: Enrichr library lncHUB lncRNA Co-Expression
Set type: genes whose expression correlates most with the named gene across public RNA-seq samples
Resource: https://amp.pharm.mssm.edu/lnchub/

Genes (100):
- ZFPM1 (zinc finger protein, FOG family member 1)
- PIK3C2G (phosphatidylinositol-4-phosphate 3-kinase catalytic subunit type 2 gamma)
- SUCNR1 (succinate receptor 1)
- ARHGAP42 (Rho GTPase activating protein 42)
- LGALS9B (galectin 9B)
- GKN2 (gastrokine 2)
- SYT10 (synaptotagmin 10)
- PGA5 (pepsinogen A5)
- DERL3 (derlin 3)
- BIRC3 (baculoviral IAP repeat containing 3)
- JRK (Jrk helix-turn-helix protein)
- OR1L8 (olfactory receptor family 1 subfamily L member 8)
- TRNP1 (TMF1 regulated nuclear protein 1)
- ESRRG (estrogen related receptor gamma)
- ACER2 (alkaline ceramidase 2)
- MINDY2 (MINDY lysine 48 deubiquitinase 2)
- MYRF (myelin regulatory factor)
- RFPL4A (ret finger protein like 4A)
- SLC9A1 (solute carrier family 9 member A1)
- CAPN9 (calpain 9)
- PDILT (protein disulfide isomerase like, testis expressed)
- CLDN18 (claudin 18)
- PPM1L (protein phosphatase, Mg2+/Mn2+ dependent 1L)
- FGF5 (fibroblast growth factor 5)
- LIN7C (lin-7 cell polarity scaffold C)
- SLC5A5 (solute carrier family 5 member 5)
- PGA3 (pepsinogen A3)
- AS3MT (arsenite methyltransferase)
- TRIM74 (tripartite motif containing 74)
- OSBPL7 (oxysterol binding protein like 7)
- HTR1B (5-hydroxytryptamine receptor 1B)
- SLC16A7 (solute carrier family 16 member 7)
- DGKI (diacylglycerol kinase iota)
- LIPF (lipase F, gastric type)
- TMEM238L (transmembrane protein 238 like)
- CFAP58 (cilia and flagella associated protein 58)
- PLCZ1 (phospholipase C zeta 1)
- VSIG1 (V-set and immunoglobulin domain containing 1)
- GATA6 (GATA binding protein 6)
- BORCS7-ASMT (BORCS7-ASMT readthrough (NMD candidate))
- SYNJ2BP (synaptojanin 2 binding protein)
- SPMIP2 (sperm microtubule inner protein 2)
- TMEM161B (transmembrane protein 161B)
- CYSTM1 (cysteine rich transmembrane module containing 1)
- MOB1B (MOB kinase activator 1B)
- SOX21 (SRY-box transcription factor 21)
- SLC9A4 (solute carrier family 9 member A4)
- LGALS9C (galectin 9C)
- RNF152 (ring finger protein 152)
- KCNE2 (potassium voltage-gated channel subfamily E regulatory subunit 2)
- A4GNT (alpha-1,4-N-acetylglucosaminyltransferase)
- CCDC68 (coiled-coil domain containing 68)
- GPR155 (G protein-coupled receptor 155)
- ATP4A (ATPase H+/K+ transporting subunit alpha)
- CCKAR (cholecystokinin A receptor)
- NKX6-2 (NK6 homeobox 2)
- AKR7A3 (aldo-keto reductase family 7 member A3)
- RFPL4AL1 (ret finger protein like 4A like 1)
- NFAT5 (nuclear factor of activated T cells 5)
- STPG2 (sperm tail PG-rich repeat containing 2)
- ENAM (enamelin)
- SULT1C2 (sulfotransferase family 1C member 2)
- JCHAIN (joining chain of multimeric IgA and IgM)
- C13orf46 (chromosome 13 open reading frame 46)
- ANXA10 (annexin A10)
- FGD4 (FYVE, RhoGEF and PH domain containing 4)
- GCNT4 (glucosaminyl (N-acetyl) transferase 4)
- CBLIF (cobalamin binding intrinsic factor)
- RFLNA (refilin A)
- TFF2 (trefoil factor 2)
- DUSP19 (dual specificity phosphatase 19)
- NAALAD2 (N-acetylated alpha-linked acidic dipeptidase 2)
- TFF1 (trefoil factor 1)
- GHRL (ghrelin and obestatin prepropeptide)
- TEX29 (testis expressed 29)
- GAST (gastrin)
- FER1L6 (fer-1 like family member 6)
- OR1B1 (olfactory receptor family 1 subfamily B member 1)
- ATP4B (ATPase H+/K+ transporting subunit beta)
- CCDC144A (coiled-coil domain containing 144A)
- PGC (progastricsin)
- XYLT2 (xylosyltransferase 2)
- FA2H (fatty acid 2-hydroxylase)
- ADTRP (androgen dependent TFPI regulating protein)
- TWF1 (twinfilin actin binding protein 1)
- SSTR1 (somatostatin receptor 1)
- GPR25 (G protein-coupled receptor 25)
- VSIG2 (V-set and immunoglobulin domain containing 2)
- OR1C1 (olfactory receptor family 1 subfamily C member 1)
- ELOA2 (elongin A2)
- PGA4 (pepsinogen A4)
- KCNQ1 (potassium voltage-gated channel subfamily Q member 1)
- PSAPL1 (prosaposin like 1)
- MPP4 (MAGUK p55 scaffold protein 4)
- BHLHA15 (basic helix-loop-helix family member a15)
- LIN7A (lin-7 cell polarity scaffold A)
- GATA4 (GATA binding protein 4)
- KLF2 (KLF transcription factor 2)
- GKN1 (gastrokine 1)
- MAN2A1 (mannosidase alpha class 2A member 1)

Set: LINC02758
